mitotic recombination
Caenorhabditis elegans, Gene Ontology annotations

The exchange, reciprocal or nonreciprocal, of genetic material between one DNA molecule and a homologous DNA region that occurs during mitotic cell cycles.

Identifier: GO:0006312
Parent terms: is a DNA recombination
Child terms with annotated genes: telomere maintenance via recombination (1)
Aspect: biological process
Evidence codes: IBA biological aspect of ancestor

Genes annotated directly (3):
- rad-51 (DNA repair protein RAD51 homolog): involved in, IBA
- ercc-1 (ERCC1-like central domain-containing protein): involved in, IBA
- xpf-1 (DNA repair endonuclease XPF): involved in, IBA

Further genes annotated to more specific terms (1):
rad-50
